Organism: Caenorhabditis elegans
Source: Alliance of Genome Resources curated wild-type expression

Genes expressed here (5):
- egl-18 (Putative transcription factor egl-18): (Nematoda Life Stage, in situ reporter) PMID:11532911
- elt-6 (Transcription factor elt-6): (Nematoda Life Stage, in situ reporter) PMID:11532911
- hlh-2 (Helix-loop-helix protein hlh-2): (Nematoda Life Stage, immunohistochemistry) PMID:9187144
- pes-1 (Forkhead box protein pes-1): (Nematoda Life Stage, in situ reporter) PMID:8162851
- ten-1 (EGF-like domain-containing protein;Teneurin-1;Tox-GHH domain-containing protein): (Nematoda Life Stage, in situ reporter) PMID:15936327

Structure: ABpraaap
embryonic cell
Identifier: WBbt:0006534
Parent terms: is a embryonic cell
